ENDOVE syndrome, limb-only type
Homo sapiens, GenCC gene-disease validity submissions

Identifier: MONDO:0030978

Genes (1):
- EN1 (engrailed homeobox 1): limited (unknown, Labcorp Genetics (formerly Invitae)) PMID:33568816
